Organism: Homo sapiens
Source: miEAA, miRPathDB GO Molecular function mature

microRNAs (1):
hsa-miR-381-5p

microRNA set: type I interferon receptor activity
